Organism: Homo sapiens
Source: Probes & Drugs

Targets (16):
- GABRG2 (gamma-aminobutyric acid type A receptor subunit gamma2): biochemical pActivity 8.0; cellular pActivity 8.1
- GABRB2 (gamma-aminobutyric acid type A receptor subunit beta2): biochemical pActivity 8.7
- GABRG1 (gamma-aminobutyric acid type A receptor subunit gamma1): biochemical pActivity 8.7
- GABRA2 (gamma-aminobutyric acid type A receptor subunit alpha2): biochemical pActivity 8.7
- GABRB3 (gamma-aminobutyric acid type A receptor subunit beta3): biochemical pActivity 8.0; cellular pActivity 8.1
- GABRA6 (gamma-aminobutyric acid type A receptor subunit alpha6): biochemical pActivity 8.0; cellular pActivity 8.1
- GABRA1 (gamma-aminobutyric acid type A receptor subunit alpha1): biochemical pActivity 8.7
- GABRG3 (gamma-aminobutyric acid type A receptor subunit gamma3): biochemical pActivity 8.7
- GABRD (gamma-aminobutyric acid type A receptor subunit delta): biochemical pActivity 8.7
- GABRQ (gamma-aminobutyric acid type A receptor subunit theta): biochemical pActivity 8.7
- GABRE (gamma-aminobutyric acid type A receptor subunit epsilon): biochemical pActivity 8.7
- GABRA4 (gamma-aminobutyric acid type A receptor subunit alpha4): biochemical pActivity 8.7
- GABRB1 (gamma-aminobutyric acid type A receptor subunit beta1): biochemical pActivity 8.7
- GABRA5 (gamma-aminobutyric acid type A receptor subunit alpha5): biochemical pActivity 8.7
- GABRA3 (gamma-aminobutyric acid type A receptor subunit alpha3): biochemical pActivity 8.7
- GABRP (gamma-aminobutyric acid type A receptor subunit pi): biochemical pActivity 8.7

Compound: PZ-II-029
